Phenotype: renal tubule hypertrophy
Species: Mus musculus
Database: Mouse Genome Informatics, Mammalian Phenotype annotations of single-gene genotypes
Description: increase in the bulk size of the loop of Henle, the proximal convoluted tubule or the distal convoluted tubule, due to cell enlargement
Identifier: MP:0011408
Synonyms: hypertrophic kidney tubules; hypertrophic renal tubules; kidney tubule hypertrophy
Parent terms: is a abnormal renal tubule morphology

Genes whose perturbation gives this phenotype (7):
- B9d1 (B9 protein domain 1): B9d1<tm1a(EUCOMM)Wtsi>/B9d1<tm1a(EUCOMM)Wtsi> PMID:21763481
- Bcl2 (B cell leukemia/lymphoma 2): Bcl2<tm1Dlo>/Bcl2<tm1Dlo> PMID:8623928
- Hsd17b2 (hydroxysteroid (17-beta) dehydrogenase 2): Hsd17b2<tm1Mpo>/Hsd17b2<tm1Mpo> PMID:18048640
- Nek9 (NIMA (never in mitosis gene a)-related expressed kinase 9): Nek9<em1Nmz>/Nek9<em1Nmz> PMID:34078910
- Nphp1 (nephronophthisis 1 (juvenile) homolog (human)): Nphp1<em1Lisu>/Nphp1<em1Lisu> PMID:34415307
- Os (oligosyndactylism): Os/Os<+> PMID:8430831
- Ptgs2 (prostaglandin-endoperoxide synthase 2): Ptgs2<tm1Jed>/Ptgs2<tm1Jed> PMID:11115063; Ptgs2<tm1Unc>/Ptgs2<tm1Unc> PMID:11115063
